Organism: Mus musculus
Source: miEAA, GO Annotations indirect mature

microRNAs (2):
mmu-miR-31-5p, mmu-miR-150-5p

microRNA set: metanephric glomerular mesangial cell development (GO:0072255)
